small ventral pancreas
Mus musculus, Mouse Genome Informatics, Mammalian Phenotype annotations of single-gene genotypes

reduced size of the transient embryonic structure that fuses with the dorsal pancreas during development to form a single organ; the ventral pancreatic bud gives rise to the pancreatic head and uncinate process

Identifier: MP:0014111
Synonyms: small ventral pancreatic bud
Parent terms: is a abnormal ventral pancreas morphology

Genes whose perturbation gives this phenotype (1):
- Morc2a (microrchidia 2A): Morc2a<em1(IMPC)Wtsi>/Morc2a<em1(IMPC)Wtsi>
